positive regulation of ryanodine-sensitive calcium-release channel activity
Homo sapiens, miEAA, miRPathDB GO Biological process mature

microRNAs (5):
hsa-let-7c-3p hsa-miR-1-3p hsa-miR-1276 hsa-miR-196b-5p hsa-miR-4260
